Organism: Aspergillus nidulans FGSC A4
Source: Gene Ontology annotations
Aspect: molecular function
Evidence codes: IBA biological aspect of ancestor; IEA electronic annotation

Genes annotated directly (1):
- swoH: enables, IBA; IEA

GO term: nucleoside diphosphate kinase activity
Catalysis of the reaction: ATP + nucleoside diphosphate = ADP + nucleoside triphosphate.
Identifier: GO:0004550
Synonyms: nucleoside-diphosphate kinase activity
Parent terms: is a phosphotransferase activity, phosphate group as acceptor; is a nucleobase-containing compound kinase activity
